# ZSCAN32 (zinc finger and SCAN domain containing 32)

Organism: Homo sapiens
Source: ChEA3 tissue library, innate immunity
Content: genes co-expressed with the factor in samples of this tissue

Co-expressed genes (300):
NAT1, ZNF613, CYP4F32P, TGDS, LA16C-306E5.2, GTF3C2, GSKIP, COG2, CCDC77, CNOT11, SPINK2, FCF1P2, ZNF175, ORC3, DAXX, AAAS, TIGD2, SMIM18, ZDHHC5, PIK3R6, MTRF1L, SLC5A6, MYO1H, ZNF222, CCR9,
NPLOC4, UTP14A, ADAM1A, RP11-347C12.12, RP11-30L15.4, RP11-346C16.6, MTRR, LY6G6F, RP11-44K6.5, OR4A46P, COX7BP2, MRPS21P2, RP11-344N17.13, MRGPRE, OR2G3, RP11-208G20.3, RP11-508N12.3, LARP7P4, AMMECR1, RP11-552J9.14, KRT18P5, CSN1S2AP, RP11-57A24.2, MKRN6P, RP5-1003J2.4,
FGFR3P5, HORMAD1, RP11-621H8.1, BOLA2P3, RP11-578F21.3, CNN2P2, ATG5, MTND1P35, PRELID1P3, RP11-15E1.6, RP11-927P21.12, AC093166.1, RP11-59O2.1, RPL7P29, RP11-57G10.1, HLA-DQB2, PIGG, RPL7P31, ANKRD55, DCLRE1CP1, DHX8, OCM, DAP3, HEATR6, PDLIM1P1,
C19orf33, XIRP2, FTLP14, ZNF541, RPL6P7, CTC-412M14.5, GGA3, SEPTIN7P6, RS1, GORAB, FBXL12, AKR1B1P7, PMPCAP1, ABRAXAS2, CLK2, SMG8, RP11-449H3.1, RP1-179N16.3, AC105402.3, PSME3, CHTF8, RP11-457K10.2, RPL7P52, RPL23AP11, RPS17P13,
DUX4L34, RDH8, ZNF564, BTN2A3P, INTS12, RP11-164H5.1, SNX20, ZNF597, RP1-27O5.3, CDC42SE1, DDX20, SAP18P3, RP11-313M3.1, FP325317.1, NOL6, IST1, SLC35B3, RP11-494K3.2, RP11-527L4.9, GUSBP4, PPP1R8, TPI1P3, ZSWIM3, UPK3BP1, KATNA1,
AC024937.2, NIFKP3, BRD2, UBE2Q1, TNPO3, TPM3, POLG, E2F3, HARBI1, USP15, HYLS1, CDC73, STAT6, CCDC190, PYCR2, ANKRD20A1, RP11-501C14.7, ANKHD1-EIF4EBP3, YIPF7, PCDHB19P, URB2, PIK3R4, PIGS, RP11-488L18.4, AC010733.5,
ZNF705A, NUP98, DSCR8, ZCCHC8, SPRTN, TUT1, RNF6, MFSD8, MGAT2, DHX16, MTERF1, INPP4B, IPO4, LGALS9B, RP11-381O7.3, TGS1, VCF1, ATP5PBP1, C5orf22, SDAD1, ZNF410, SPATA24, MCCC1, RP11-972K6.1, FAF2,
CHTOP, CTBS, KHNYN, FASTKD2, CCDC71, C6orf120, RP11-467L19.8, ZNF816, LARP4B, RP11-5N19.3, LYN, NUP62, VIPAS39, CRYZP1, PLPBP, MLH1, SLC25A44, RP11-114F3.5, SRPRA, SEC23B, SEC23IP, AMBRA1, YTHDF2, EWSR1, USP19,
EIF3D, GPR174, RPS6KA3, CTD-2245F17.3, NRBF2, E2F4, WDR33, CEACAM3, RAMACL, ELF1, GBA1LP, S100B, ACIN1, ZNF600, LGALS9C, RASSF3, FAM221B, ARHGEF2, GTF2E1, RP11-39E3.4, ZNF707, NMI, IRAK4, RPL12P16, DNAJC14,
FAM86B3P, RP11-77K12.5, ZNF45, MED17, FBXO28, HTATSF1P2, ATF6, MORC3, BTF3P5, METTL17, PSMC2, RPL23AP32, PMS2P6, NUP188, SFTPA2, TRMT1L, NKIRAS2, INO80, YY1AP1, RP11-453E17.3, CH507-152C13.4, CLDN19, ODR4, LSG1, ALKBH1,
ANAPC10, MRPL32, MYRFL, RP11-259P15.4, ZNF234, RP11-631M21.7, ADPGK, RP11-382B18.3, NFKB1, ZFYVE27, TXNL4B, RPL7P25, DERL1, SMG1P5, LLNLF-173C4.1, FSAF1, CLDN15, WWP2, FAM170A, NDUFA3P1, RAD51B, CYREN, ZNF235, AMIGO3, ZNF586,
QRICH1, RP11-403F21.4, CTD-2017C7.3, MSL3, KCTD21, CYP4F25P, KB-1205A7.1, RP11-972P1.8, NDUFAF4P4, AC073464.7, AC008264.4, RFFL, GPR52, SLC25A15P5, POP1, ALG1L3P, CTC-457E21.4, FAM120AOS, ELAC1, AIFM1P1, ZNF230, LEAP2, RP11-795A2.3, RP11-795A2.2, GREP1
